Organism: Homo sapiens
Source: DSigDB
Evidence: PubChem bioassay activity

Targets (13):
- ALDH1A1 (aldehyde dehydrogenase 1 family member A1): Potency 0.5012 uM; Potency 1.122 uM
- ATXN2 (ataxin 2): Potency 28.1838 uM
- CBX1 (chromobox 1): Potency 31.6228 uM
- CYP19A1 (cytochrome P450 family 19 subfamily A member 1): Potency 0.0039 uM
- CYP2C19 (cytochrome P450 family 2 subfamily C member 19): Potency 10.0 uM
- CYP2D6 (cytochrome P450 family 2 subfamily D member 6 (gene/pseudogene)): Potency 7.9433 uM; Potency 25.1189 uM
- CYP3A4 (cytochrome P450 family 3 subfamily A member 4): Potency 1.2589 uM; Potency 2.5119 uM
- ESR1 (estrogen receptor 1): Ratio Potency (uM) 0.001 uM; ER Potency (uM) 0.00331156 uM; Potency 0.0043 uM
- GLS (glutaminase): Potency 2.8184 uM
- HSPB1 (heat shock protein family B (small) member 1): Ratio Potency (uM) 57.1533 uM
- ITGA4 (integrin subunit alpha 4)
- THPO (thrombopoietin): Potency 15.8489 uM
- TP53 (tumor protein p53): Potency 19.9526 uM; Potency 25.1189 uM

Compound: raloxifene
